regulation of lipid catabolic process
Sus scrofa, Gene Ontology annotations

Any process that modulates the frequency, rate, or extent of the chemical reactions and pathways resulting in the breakdown of lipids.

Identifier: GO:0050994
Synonyms: regulation of lipid breakdown; regulation of lipid catabolism; regulation of lipid degradation
Parent terms: is a regulation of catabolic process; is a regulation of lipid metabolic process
Regulates: regulates lipid catabolic process
Child terms with annotated genes: regulation of triglyceride catabolic process (7); regulation of fatty acid beta-oxidation (8); negative regulation of lipid catabolic process (12); positive regulation of lipid catabolic process (15); regulation of phospholipid catabolic process (2)
Aspect: biological process
Evidence codes: IEA electronic annotation

Genes annotated directly (1):
- RARRES2 (retinoic acid receptor responder 2): involved in, IEA

Further genes annotated to more specific terms (30):
ABCD1, ABCD2, ABHD5, ACACB, ADIPOR1, ADRA2A, ADRB3, ANGPTL3, APOA4, APOA5, APOC3, CIDEA, CIDEC, ENDOU, ENPP7, INS, IRS1, IRS2, LONP2, PAK4, PDE3B, PLIN1, PNPLA2, PRKAA1, SAA2,
SCARB1, SCT, TNF, TWIST1, TYSND1
